Organism: Homo sapiens
Source: miEAA, GO Annotations indirect mature

microRNAs (50):
hsa-miR-4721 hsa-miR-208b-5p hsa-miR-6842-5p hsa-miR-4651 hsa-miR-6501-3p hsa-miR-3150a-3p hsa-miR-4728-5p hsa-miR-1238-3p hsa-miR-6883-5p hsa-miR-1265 hsa-miR-208a-5p hsa-miR-330-5p hsa-miR-6756-5p hsa-miR-2392 hsa-miR-6769b-5p hsa-miR-6791-5p hsa-miR-26b-5p hsa-miR-6835-5p hsa-miR-6766-5p hsa-miR-939-5p hsa-miR-491-5p hsa-miR-4720-3p hsa-miR-608 hsa-let-7b-5p hsa-miR-3978
hsa-miR-7113-3p hsa-miR-873-5p hsa-miR-149-3p hsa-miR-92a-2-5p hsa-miR-892c-5p hsa-miR-6763-5p hsa-miR-6825-5p hsa-miR-4308 hsa-miR-875-3p hsa-miR-6803-5p hsa-miR-27a-5p hsa-miR-6749-3p hsa-miR-6751-5p hsa-miR-3158-3p hsa-miR-6785-5p hsa-miR-6792-3p hsa-miR-4691-5p hsa-miR-670-3p hsa-miR-7110-5p hsa-miR-1343-5p hsa-miR-6752-5p hsa-miR-4292 hsa-miR-3175 hsa-miR-484 hsa-miR-506-5p

microRNA set: rRNA (guanine) methyltransferase activity (GO:0016435)
